Organism: Homo sapiens
Source: CellMarker 2.0
Tissue: Undefined
Condition: Hodgkin Lymphoma

Marker genes (2):
- CD27 (CD27 molecule): review (PMID 21125672)
- ALDH: review (PMID 21125672)

Cell type: Cancer stem cell, Undefined, Hodgkin Lymphoma
Papers: Cancer stem cells: problems for therapy?. The Journal of pathology 2010 (PMID 21125672)
